# Bipolar II disorder

Organism: Homo sapiens
Source: DisGeNET, all sources
Class: Mental or Behavioral Dysfunction

Score 0.3 or more (1):
SMS

Score below 0.1, mostly text-mined (20):
ALDH2, BDNF, COMT, DRD3, DRD2, ADH1B, ADM, CRP, GNB3, GRN, DNAJB1, HTR2A, LRP2, MTHFR, SLC6A4, PDLIM5, MCF2L, DTNBP1, ANKK1, H19

UMLS: C0236788
